microRNA set: Lung
Species: Mus musculus
Database: miEAA, Published expressed tissue precursor

microRNAs (145):
mmu-mir-351, mmu-mir-208a, mmu-mir-700, mmu-mir-872, mmu-let-7g, mmu-mir-204, mmu-mir-301a, mmu-mir-181a-2, mmu-mir-183, mmu-mir-203, mmu-mir-379, mmu-mir-192, mmu-mir-16-2, mmu-mir-125b-2, mmu-mir-210, mmu-mir-448, mmu-mir-187, mmu-mir-195a, mmu-mir-484, mmu-mir-152, mmu-mir-200a, mmu-mir-874, mmu-mir-200c, mmu-mir-708, mmu-mir-34a,
mmu-mir-212, mmu-mir-449a, mmu-mir-1964, mmu-mir-194-2, mmu-mir-411, mmu-mir-542, mmu-mir-208b, mmu-mir-28a, mmu-mir-130a, mmu-mir-574, mmu-mir-676, mmu-mir-320, mmu-mir-345, mmu-mir-150, mmu-mir-23b, mmu-mir-350, mmu-mir-200b, mmu-mir-149, mmu-mir-501, mmu-mir-449c, mmu-mir-193b, mmu-mir-503, mmu-mir-5099, mmu-mir-221, mmu-mir-31,
mmu-mir-30b, mmu-mir-322, mmu-mir-26a-2, mmu-mir-92b, mmu-mir-185, mmu-mir-101b, mmu-let-7a-2, mmu-mir-6236, mmu-mir-23a, mmu-mir-1912, mmu-mir-143, mmu-mir-30a, mmu-mir-362, mmu-mir-375, mmu-mir-98, mmu-mir-146b, mmu-mir-423, mmu-mir-148b, mmu-mir-34b, mmu-mir-144, mmu-mir-1981, mmu-mir-1943, mmu-mir-653, mmu-mir-652, mmu-mir-3086,
mmu-mir-744, mmu-mir-145a, mmu-mir-328, mmu-mir-490, mmu-mir-10b, mmu-mir-450b, mmu-mir-34c, mmu-mir-107, mmu-let-7c-1, mmu-mir-181d, mmu-mir-877, mmu-mir-16-1, mmu-mir-186, mmu-mir-96, mmu-mir-106b, mmu-mir-26b, mmu-mir-511, mmu-mir-27a, mmu-mir-99b, mmu-mir-532, mmu-mir-153, mmu-mir-92a-2, mmu-mir-598, mmu-mir-541, mmu-mir-10a,
mmu-mir-190a, mmu-mir-33, mmu-mir-326, mmu-mir-146a, mmu-mir-674, mmu-mir-193a, mmu-mir-99a, mmu-mir-339, mmu-mir-300, mmu-mir-139, mmu-mir-141, mmu-mir-672, mmu-mir-15b, mmu-mir-342, mmu-mir-182, mmu-mir-32, mmu-mir-340, mmu-mir-335, mmu-mir-181c, mmu-let-7a-1, mmu-mir-199b, mmu-mir-455, mmu-mir-224, mmu-mir-500, mmu-mir-29a,
mmu-mir-361, mmu-mir-1264, mmu-mir-7a-1, mmu-mir-181a-1, mmu-mir-148a, mmu-mir-122, mmu-mir-103-2, mmu-mir-879, mmu-mir-421, mmu-mir-15a, mmu-mir-184, mmu-mir-222, mmu-mir-130b, mmu-mir-151, mmu-let-7f-2, mmu-mir-381, mmu-mir-128-1, mmu-mir-582, mmu-mir-132, mmu-mir-1298
